Organism: Bos taurus
Source: Gene Ontology annotations
Aspect: biological process
Further genes annotated only to more specific terms: 634
Evidence codes: IEA electronic annotation

Genes annotated directly: involved in, IEA (19):
TARBP2 TRIB1 PINK1 LDLR DNAJC1 PM20D2 PLXNB2 PPP1R15A SNX3 PML SNX12 APOE EIF2AK4 BANK1 CDK5RAP1 PPP1R15B APP BAK1 VPS35

GO term: regulation of protein metabolic process
Any process that modulates the frequency, rate or extent of the chemical reactions and pathways involving a protein.
Identifier: GO:0051246
Synonyms: regulation of protein metabolism
Parent terms: is a regulation of macromolecule metabolic process; is a regulation of primary metabolic process
Regulates: regulates protein metabolic process
Child terms with annotated genes: regulation of translation (198); regulation of proteolysis (75); regulation of protein modification process (164); regulation of granulocyte macrophage colony-stimulating factor production (6); regulation of hepatocyte growth factor production (1); regulation of protein catabolic process (215); regulation of hemoglobin biosynthetic process (5); regulation of lipoprotein metabolic process (3); positive regulation of protein metabolic process (319); negative regulation of protein metabolic process (251); regulation of angiotensin metabolic process (1); regulation of amyloid precursor protein catabolic process (24); regulation of glycoprotein metabolic process (19); regulation of protein maturation (29); regulation of amyloid fibril formation (6)
